Organism: Danio rerio
Source: FishEnrichr library GO Biological Process GeneRIF Predicted zscore
Set type: genes predicted for the term from their co-expression with genes already linked to it

Genes (92):
- ajuba (ajuba LIM protein)
- arxa (aristaless related homeobox a)
- ascl1a (achaete-scute family bHLH transcription factor 1a)
- ascl1b (achaete-scute family bHLH transcription factor 1b)
- atp1a2a (ATPase Na+/K+ transporting subunit alpha 2a)
- atp2a1 (ATPase sarcoplasmic/endoplasmic reticulum Ca2+ transporting 1)
- boc (BOC cell adhesion associated, oncogene regulated)
- cav3 (caveolin 3)
- cdh2 (cadherin 2, type 1, N-cadherin (neuronal))
- cdon (cell adhesion associated, oncogene regulated)
- chrnd (cholinergic receptor nicotinic delta subunit)
- col18a1a (collagen type XVIII alpha 1 chain a)
- col2a1b (collagen, type II, alpha 1b)
- col4a5 (collagen type IV alpha 5 chain)
- col4a6 (collagen, type IV, alpha 6)
- crabp2a (cellular retinoic acid binding protein 2, a)
- cyp26c1 (cytochrome P450 family 26 subfamily C member 1)
- dbx1b (developing brain homeobox 1b)
- dcaf7 (ddb1 and cul4 associated factor 7)
- dla (deltaA)
- dld (deltaD)
- dlx1a (distal-less homeobox 1a)
- dlx2a (distal-less homeobox 2a)
- dlx5a (distal-less homeobox 5a)
- egfl6 (EGF like domain multiple 6)
- epha4a (eph receptor A4a)
- ephb4a (eph receptor B4a)
- fabp7a (fatty acid binding protein 7, brain, a)
- fbn3 (fibrillin 3)
- fgfr2 (fibroblast growth factor receptor 2)
- flot2a (flotillin 2a)
- foxc1b (forkhead box C1b)
- fras1 (Fraser extracellular matrix complex subunit 1)
- frem1b (Fras1 related extracellular matrix 1b)
- frem3 (Fras1 related extracellular matrix 3)
- fzd2 (frizzled class receptor 2)
- fzd7a (frizzled class receptor 7a)
- gli1 (GLI family zinc finger 1)
- gli2a (GLI family zinc finger 2a)
- gli2b (GLI family zinc finger 2b)
- grem2b (gremlin 2, DAN family BMP antagonist b)
- grnb (granulin b)
- hapln1a (hyaluronan and proteoglycan link protein 1a)
- her12 (hairy-related 12)
- her2 (hairy-related 2)
- her4.2 (hairy-related 4, tandem duplicate 2)
- hes1 (hes family bHLH transcription factor 1)
- hgfa (hepatocyte growth factor a)
- hoxb4a (homeobox B4a)
- hoxd4a (homeobox D4a)
- igf2bp1 (insulin like growth factor 2 mRNA binding protein 1)
- isl2a (ISL LIM homeobox 2a)
- itga8 (integrin subunit alpha 8)
- jag1b (jagged canonical Notch ligand 1b)
- jam3b (junctional adhesion molecule 3b)
- lamb1a (laminin subunit beta 1a)
- lrp5 (low density lipoprotein receptor-related protein 5)
- mdka (midkine a)
- mef2ca (myocyte enhancer factor 2ca)
- meis1b (Meis homeobox 1 b)
- meis3 (myeloid ecotropic viral integration site 3)
- mybpc2b (myosin binding protein Cb)
- myh10 (myosin, heavy chain 10, non-muscle)
- mylpfa (myosin light chain, phosphorylatable, fast skeletal muscle a)
- nes (nestin)
- net1 (neuroepithelial cell transforming 1)
- neurog1 (neurogenin 1)
- ngs (notochord granular surface)
- nr2f1a (nuclear receptor subfamily 2, group F, member 1a)
- nr2f1b (nuclear receptor subfamily 2, group F, member 1b)
- nr2f2 (nuclear receptor subfamily 2, group F, member 2)
- ntn1b (netrin 1b)
- pcdh18b (protocadherin 18b)
- rapsn (receptor-associated protein of the synapse, 43kD)
- robo4 (roundabout, axon guidance receptor, homolog 4 (Drosophila))
- s1pr1 (sphingosine-1-phosphate receptor 1)
- selenon (selenoprotein N)
- sfrp2 (secreted frizzled-related protein 2)
- shox (shox homeobox)
- slc1a2b (solute carrier family 1 member 2b)
- smyd1b (SET and MYND domain containing 1b)
- smyhc1 (slow myosin heavy chain 1)
- sox5 (SRY-box transcription factor 5)
- sox9a (SRY-box transcription factor 9a)
- stac3 (SH3 and cysteine rich domain 3)
- sulf1 (sulfatase 1)
- tnnt3a (troponin T type 3a (skeletal, fast))
- top2b (DNA topoisomerase II beta)
- unc45b (unc-45 myosin chaperone B)
- yap1 (Yes1 associated transcriptional regulator)
- zbtb16a (zinc finger and BTB domain containing 16a)
- zeb1b (zinc finger E-box binding homeobox 1b)

Gene set: central nervous system morphogenesis (GO:0021551)
